Organism: Homo sapiens
Source: Harmonizome dataset PFOCR Pathway Figure Associations 2024
Set type: pathway
Association: protein-pathway associations extracted from figures in published literature
Measurement: association by literature curation

Genes (10):
- RHEB (Ras homolog, mTORC1 binding)
- BCL2 (BCL2 apoptosis regulator)
- PTEN (phosphatase and tensin homolog)
- ATG13 (autophagy related 13)
- TSC1 (TSC complex subunit 1)
- IRS1 (insulin receptor substrate 1)
- TSC2 (TSC complex subunit 2)
- MTOR (mechanistic target of rapamycin kinase)
- EIF2A (eukaryotic translation initiation factor 2A)
- PDK1 (pyruvate dehydrogenase kinase 1)

Gene set: PMC2832191__F3a
Regulation of autophagy induction in yeast and mammalian cells (Pathway Figure Optical Character Recognition, )
Study: PMC2832191
Link: https://pfocr.wikipathways.org/figures/PMC2832191__F3a.html
